Gene list: membrane protein proteolysis
Species: Homo sapiens
Database: Harmonizome dataset GO Biological Process Annotations 2015
Description: The proteolytic cleavage of a transmembrane protein leading to the release of its intracellular or ecto-domains. (Gene Ontology, GO_0033619)
Link: http://amigo.geneontology.org/amigo/term/GO:0033619
Set type: biological process

Genes (34):
- ADAM10 (ADAM metallopeptidase domain 10)
- ADAM17 (ADAM metallopeptidase domain 17)
- ADAM19 (ADAM metallopeptidase domain 19)
- ADAM9 (ADAM metallopeptidase domain 9)
- APH1A (aph-1A gamma-secretase subunit)
- APH1B (aph-1B gamma-secretase subunit)
- BACE1 (beta-secretase 1)
- BACE2 (beta-secretase 2)
- CTSH (cathepsin H)
- DAG1 (dystroglycan 1)
- ERAP1 (endoplasmic reticulum aminopeptidase 1)
- HM13 (histocompatibility minor 13)
- MBTPS1 (membrane bound transcription factor peptidase, site 1)
- MBTPS2 (membrane bound transcription factor peptidase, site 2)
- MYH9 (myosin heavy chain 9)
- NAPSA (napsin A aspartic peptidase)
- NCSTN (nicastrin)
- NFKB1 (nuclear factor kappa B subunit 1)
- NGFR (nerve growth factor receptor)
- P2RX7 (purinergic receptor P2X 7)
- PARL (presenilin associated rhomboid like)
- PRKCQ (protein kinase C theta)
- PSEN1 (presenilin 1)
- PSEN2 (presenilin 2)
- PSENEN (presenilin enhancer, gamma-secretase subunit)
- RBMX (RNA binding motif protein X-linked)
- RELA (RELA proto-oncogene, NF-kB subunit)
- RET (ret proto-oncogene)
- RHBDD1 (rhomboid domain containing 1)
- SPPL2A (signal peptide peptidase like 2A)
- SPPL2B (signal peptide peptidase like 2B)
- SPPL2C (signal peptide peptidase like 2C)
- SPPL3 (signal peptide peptidase like 3)
- TRAF6 (TNF receptor associated factor 6)
